DNA-directed RNA polymerase complex (GO:0000428)
Caenorhabditis elegans, WormEnrichr library GO Cellular Component AutoRIF Predicted zscore

Set type: genes predicted for the term from their co-expression with genes already linked to it

Genes (200):
adr-1, alg-2, ama-1, ani-1, apc-1, apc-17, apr-1, arid-1, aspm-1, athp-2, atm-1, attf-2, attf-3, B0511.12, bet-2, bltp-2, bmk-1, C01G6.3, C41D11.3, cam-1, capg-1, cbp-1, ccar-1, ccr-4, cdc-25.2,
cdc-5L, cdh-4, cdl-1, cec-5, ced-9, cfim-2, cfp-1, chd-3, chd-7, cip-2A, citk-1, citk-2, cls-3, cmtr-1, cnt-2, coh-1, cpsf-1, ctr-9, cyk-4, dcap-2, ddx-17, dpy-21, dpy-28, dsh-2, edc-4,
efl-1, efn-4, emb-5, ergo-1, evl-14, F12F6.1, F16B12.6, F28H6.4, F46H5.4, F54B3.1, fnip-2, gei-4, gei-6, gei-8, gon-4, gsox-1, hcf-1, hcp-1, hcp-6, him-1, hmp-2, hrpr-1, hrpu-1, hsr-9, icp-1,
inx-3, isw-1, jmjd-2, kle-2, lag-1, let-363, let-418, let-526, let-711, let-765, lex-1, lin-13, lin-35, lin-36, lin-38, mab-20, magu-1, mcd-1, mcm-2, mcm-3, mcm-4, mcm-7, mel-28, mep-1, mes-4,
mig-38, mrck-1, mtm-3, nfi-1, npp-10, npp-21, npp-3, npp-6, npp-8, nrde-3, nurf-1, pbrm-1, pcmd-1, pfs-2, phf-10, pig-1, pole-1, ppm-1.D, pqe-1, pqn-20, pqn-59, pqn-65, pqn-87, prp-8, rad-54.L2,
rbr-2, rgr-1, rif-1.1, rig-4, rnr-1, rpb-2, sam-10, sas-1, sax-2, sax-7, scc-1, scc-2, scc-3, sdc-1, sdc-3, set-16, sftb-1, sin-3, smc-3, smc-4, smk-1, smrd-1, snf-6, snrp-200, soap-1,
sop-2, sop-3, spat-3, spin-4, spr-4, spt-5, src-1, srgp-1, ssl-1, sumv-1, sur-2, swsn-2.2, swsn-4, swsn-7, T16G12.6, T24B8.7, taf-1, tam-1, tba-1, teg-4, ten-1, tim-1, tlk-1, tmem-131, top-2,
tra-2, trcs-2, tres-1, trpp-9, trr-1, tsct-2, ubq-1, ubr-5, ulp-2, unc-40, unc-71, vab-1, W04A8.6, wnk-1, xpo-1, Y116A8C.9, Y119C1A.1, Y38C1BA.1, Y48G1C.8, Y50D7A.8, Y67H2A.10, Y77E11A.7, Y79H2A.3, zen-4, zyg-9
